Organism: Homo sapiens
Source: miEAA, miRPathDB GO Biological process mature

microRNAs (25):
- hsa-miR-221-3p
- hsa-miR-15b-5p
- hsa-miR-133a-5p
- hsa-miR-423-3p
- hsa-miR-34a-5p
- hsa-miR-138-5p
- hsa-miR-5003-5p
- hsa-miR-16-5p
- hsa-miR-224-5p
- hsa-miR-615-3p
- hsa-miR-376a-2-5p
- hsa-miR-744-5p
- hsa-miR-30a-3p
- hsa-miR-625-3p
- hsa-miR-26a-5p
- hsa-miR-505-5p
- hsa-miR-182-5p
- hsa-miR-200c-3p
- hsa-miR-125b-5p
- hsa-miR-92a-3p
- hsa-miR-34c-5p
- hsa-miR-149-5p
- hsa-miR-30c-5p
- hsa-miR-550a-3p
- hsa-miR-34a-3p

microRNA set: regulation of cellular response to heat
